Organism: Homo sapiens
Source: Alliance of Genome Resources disease annotations
Evidence codes: IAGP association of genotype and phenotype

Associated genes (1):
- PNPT1 (polyribonucleotide nucleotidyltransferase 1): implicated, IAGP

Disease: spinocerebellar ataxia 25
An autosomal dominant cerebellar ataxia that is characterized by ataxia and sensory neuropathy, has material basis in repeat CAG expansion on chromosome 2p15-p21.
Identifier: DOID:0050974
Synonyms: SCA25; spinocerebellar ataxia type 25
Parent terms: is a autosomal dominant cerebellar ataxia
